# positive regulation of acrosome reaction

Organism: Homo sapiens
Source: Harmonizome dataset GO Biological Process Annotations 2025
Set type: biological process
Association: gene-biological process associations from curated gene annotations
Measurement: association by literature curation

Any process that activates or increases the frequency, rate or extent of the acrosome reaction. (Gene Ontology, GO_2000344)

Genes (10):
- CACNA1H (calcium voltage-gated channel subunit alpha1 H)
- IQCF1 (IQ motif containing F1)
- CCDC87 (coiled-coil domain containing 87)
- ZP4 (zona pellucida glycoprotein 4)
- GLRA1 (glycine receptor alpha 1)
- FAM170B (family with sequence similarity 170 member B)
- ZP3 (zona pellucida glycoprotein 3)
- PLCB1 (phospholipase C beta 1)
- PRSS37 (serine protease 37)
- PLA2G10 (phospholipase A2 group X)

Link: http://amigo.geneontology.org/amigo/term/GO:2000344
